GFUS (Homo sapiens): relations recorded in curated interaction databases

GFUS interacts with ANPEP (BioGRID) [PMID 35831314]; ANXA5 (BioGRID) [PMID 35831314]; ARFIP1 (BioGRID) [PMID 26344197]; BAG3 (BioGRID) [PMID 23824909]; CLVS2 (IntAct) [PMID 32296183]; COASY (BioGRID) [PMID 22863883]; DDX1 (BioGRID) [PMID 26344197]; DHRS11 (BioGRID) [PMID 26344197]; DHTKD1 (BioGRID) [PMID 35831314]; DNAJC9 (BioGRID) [PMID 22939629]; DSTN (BioGRID) [PMID 22939629]; EEF1A1 (BioGRID) [PMID 26344197]; EFHD2 (BioGRID) [PMID 22863883]; FAIM (BioGRID) [PMID 35831314]; G6PD (BioGRID) [PMID 26344197]; GALE (BioGRID) [PMID 26344197]; GIPC1 (BioGRID) [PMID 26344197]; GLRX3 (BioGRID) [PMID 22863883]; GMPS (BioGRID) [PMID 22863883]; GOT1 (BioGRID) [PMID 33961781]; HNRNPH1 (BioGRID) [PMID 26344197]; HSPA8 (BioGRID) [PMID 32687490]; ID2 (IntAct/BioGRID) [PMID 21988832]; KDM3A (BioGRID) [PMID 26344197]; KEAP1 (IntAct) [PMID 34591642].
GFUS interacts with KLHL15 (BioGRID) [PMID 33961781]; MAT2B (BioGRID) [PMID 26344197]; NARS1 (BioGRID) [PMID 35831314]; NEDD4 (BioGRID) [PMID 19953087]; NTMT1 (BioGRID) [PMID 26344197]; OR2A4 (BioGRID) [PMID 33961781]; PCBP3 (IntAct/BioGRID) [PMID 26186194, 28514442, 33961781]; PDCD6 (BioGRID) [PMID 26344197]; PPME1 (BioGRID) [PMID 22863883]; PPP2R2B (BioGRID) [PMID 33961781]; PRKN (BioGRID) [PMID 35256949]; PTPRF (BioGRID) [PMID 26344197]; RABIF (BioGRID) [PMID 26344197]; RBBP7 (BioGRID) [PMID 22863883]; RCN1 (BioGRID) [PMID 22863883]; RIOK2 (IntAct/BioGRID) [PMID 21988832]; SEC31A (BioGRID) [PMID 26344197]; SOX2 (BioGRID) [PMID 34732716]; STAT6 (BioGRID) [PMID 26344197]; STX17 (BioGRID) [PMID 33961781]; SUPV3L1 (BioGRID) [PMID 35831314]; TBC1D22B (BioGRID) [PMID 33961781]; TSFM (BioGRID) [PMID 35831314]; UBC (BioGRID) [PMID 23314748]; XPO1 (BioGRID) [PMID 26344197].